Oculocerebrorenal syndrome of Lowe
Homo sapiens, Orphanet rare diseases and associated genes

A rare multisystem disorder characterized by congenital cataracts, glaucoma, intellectual disabilities, seizures, postnatal growth retardation and renal tubular dysfunction with chronic renal failure.

Identifier: ORPHA:534
Parent terms: is a Disorder of amino acid absorption and transport; is a Neurometabolic disease; is a Rare syndromic intellectual disability without multiple congenital anomalies/dysmorphic syndrome; is a Genetic renal tubular disease; is a Renal disease with cataract; is a Rare genetic disorder of the pupil; is a Rare disease with glaucoma as a major feature; is a Renal ciliopathy; is a Rare renal tubular disease; is a Rare disorder of the pupil; is a Rare disorder potentially indicated for kidney transplant

Associated genes (1):
- OCRL (OCRL inositol polyphosphate-5-phosphatase): disease-causing germline mutation(s) (loss of function), PMID:20301653
